Organism: Drosophila melanogaster
Source: Gene Ontology annotations
Aspect: molecular function
Evidence codes: IBA biological aspect of ancestor; IEA electronic annotation; IMP mutant phenotype; ISS sequence or structural similarity; NAS non-traceable author statement

Genes annotated directly (9):
- CG3045 (uncharacterized protein): enables, IEA
- CG34140 (uncharacterized protein): enables, IEA
- CG7849 (uncharacterized protein): enables, IEA; ISS; IBA
- Nop60B (Nucleolar protein at 60B): enables, IEA; IBA
- Pus1: enables, IEA; ISS
- Pus10: enables, IEA
- Pus7: enables, IMP PMID:30526862; IEA; IBA
- RluA-1: enables, IEA; IBA
- RluA-2: enables, IMP PMID:36534986; IEA; IBA

Complexes and other annotated entities (1):
- Box H/ACA ribonucleoprotein complex: enables, NAS PMID:26669894

GO term: pseudouridine synthase activity
Catalysis of the reaction: a uridine in RNA = a pseudouridine in RNA. Conversion of uridine in an RNA molecule to pseudouridine by rotation of the C1'-N-1 glycosidic bond of uridine in RNA to a C1'-C5.
Identifier: GO:0009982
Parent terms: is a intramolecular transferase activity
Child terms with annotated genes: tRNA pseudouridine synthase activity (8)
